# TBX22 (T-box transcription factor 22)

Organism: Homo sapiens
Source: ChEA3 tissue library, upper GI
Content: genes co-expressed with the factor in samples of this tissue

Co-expressed genes (300):
LINC01556, TKTL1, TERF1P1, ZNF602P, HMGN1P15, LPA, RP11-119H12.4, RP11-713H12.1, RP11-1060J15.3, EEF1B2P8, P2RY10, ENO1P1, AC017079.4, ANKRD2, RP11-396M11.1, RPL18P10, AC113404.1, HPDL, OR2A7, PRSS48, ADAM11, KHDC1L, GLYATL2, OR6M1, KYAT1,
MOGAT1, ASTE1, INSL4, ZNF143, ZNF19, ZNF702P, RSPO1, ARGFX, DYRK4, SLC66A2, SLC29A3, ZNF821, ZNF324B, RGS6, AC093166.1, STIMATE-MUSTN1, NPR3, SNX2, CENPP, SPEN, FAM53B, SARS2, RPL36P16, TEDC2, ZBTB22,
TMEM221, ADGRL4, VSTM2A, WDR53, ENPP3, ELAPOR2, SLC35E2A, TRERF1, EXOSC8, PIGB, SPOCK3, ATXN7L2, PRDM8, RP11-244H3.4, NPM1P46, TAF1L, ZNF346, FAM229A, CTA-276O3.4, ZNF416, NSUN3, MYBL1, NUTM2E, CUEDC2, EMSY,
BRD7P2, ZNF669, SLC22A16, PIGO, GALNT12, RPS27AP1, ARAP3, SAFB2, RP1-144C9.2, RP13-565O16.2, UBL5P2, GINS2, RP11-561N12.1, ADAMTS3, IQCB2P, BNIP3P5, INSYN2B, ITGA2B, RIPK2, FAS, RAD54B, ZNF681, AC007279.2, CNMD, RP4-539M6.19,
AMD1P1, PLAT, SSC5D, SRSF10P1, LDLRAD2, EDAR, ZNF311, CSNK2B, NRADDP, NUDT13, FHDC1, PRDX4, FANCB, ZNF808, NAP1L2, RP11-118H4.1, MAMDC2, RP11-809N15.3, FHL2, PDCD11, GCSAML, EIF5B, ITK, PAFAH2, RAD23A,
HSD17B3, ENPP7P1, AMT, RTN4IP1, RPLP1, TTC9C, TULP3, ZNF576, AL354822.1, EFNA4, BRD9, RP1-281H8.3, DHRSX, ATAD2, TAFA1, RNF130, MTCO3P19, EXOC3L2, RP11-621K7.1, CHEK2P2, SPACA6, SMIM13, PDK2, MARK2P4, EIF5AP2,
RPL22P18, CCDC7, WASH4P, RP11-90P5.1, PSMB6, NTMT1, CMC1, RPL10, ZSCAN12P1, TREH, RP4-778K6.1, PIWIL2, MTX3, MIS18BP1, S1PR3, MXRA8, ARHGAP6, TMEM38B, PDS5B, ZNF804B, PEAK3, LGI4, CLEC4A, RPL12P4, CTD-2515H24.1,
CCNB2, CTB-159G17.3, RP11-475E11.9, ZNF420, ZSCAN20, CGAS, CFHR1, ARMC6, DEPDC7, TMEM161A, INTS7, AC013429.4, PRKXP1, DDIAS, UQCC1, ZNF782, NUTM2A, UTP6, AC023491.2, AHSA2P, GEMIN5, DUT, GLRA2, ABAT, TRIM21,
WDSUB1, HDAC5, ABHD14A-ACY1, RAD18, FAM43A, BTC, DIPK2A, RPL7P32, ZNF711, OST4, RRAGB, CENPM, CA13, PLEKHJ1, ZNF697, RBP1, HEPH, CCDC102A, GTF3C3, CHST10, SF3B5, PDE4A, SMARCA2, TMEM91, PIP4K2A,
PTGDR2, COL13A1, PLAUR, TRPM3, GLIS2, CTD-2574D22.6, ATP10D, NDUFAF2, RPL17P26, IRF2BP2, BRCA2, FMC1-LUC7L2, ZBTB24, KCNN1, RP11-691N7.6, DUSP11, PSMC3, CDK11B, GPATCH11, SSBP4, RP11-78H18.2, NDUFS5, PTCH1, SMIM11, UNC5D,
RPL21P111, RPGRIP1L, TMEM117, EMC8, ACYP1, FAM234B, MRPL43, PCTP, MAST3, CISD1, DPM3, CDA, ZNF879, TNKS, SIVA1, CCNB1IP1, STBD1, MSS51, RPL23AP52, ZNF454, ADAMTS6, HOXA7, FGFR1, PPIP5K2, RP11-134F2.8,
HNRNPCP6, ADAM28, OTOA, ZNF214, SETD9, CTD-2006C1.13, AIMP1, S1PR5, CCDC15, CAMSAP2, PRKCQ, PRRT2, TMEM86A, ODR4, CMTR2, SUSD3, REDIC1, NPAP1, SOCS7, FSAF1, GAMT, C1orf35, PTPRD, SDF2L1, CACNA1C
